Structure: abdominal dorsal multidendritic neuron ddaE
Species: Drosophila melanogaster
Database: Alliance of Genome Resources curated wild-type expression
Description: Larval ddaE neuron with its soma in an abdominal segment. Some of these are remodeled into (short-lived) adult ddaE neurons during metamorphosis, neurons in posterior segments degenerate prior to eclosion (Shimono et al., 2009).
Identifier: FBbt:00002418
Parent terms: is a larval dorsal multidendritic neuron ddaE; is a abdominal dorsal multidendritic neuron

Genes expressed here (8):
- ppk (pickpocket): (adult stage, in situ reporter) PMID:19799768
- elav (embryonic lethal abnormal vision): (adult stage, in situ reporter) PMID:19799768
- dar1 (dendritic arbor reduction 1): (embryonic stage 13, immunohistochemistry) PMID:21368042
- smid (smallminded): (adult stage, in situ reporter) PMID:19799768
- en (engrailed): (embryonic stage 16, immunohistochemistry) PMID:11429282
- nompC (no mechanoreceptor potential C): (third instar larval stage, in situ reporter) PMID:21931740
- nub (nubbin): (embryonic stage 16, immunohistochemistry) PMID:11429282
- RluA-1 (RluA pseudouridine synthase 1): (adult stage, in situ reporter) PMID:19799768
